microRNA set: GO0030177 positive regulation of wnt receptor signaling pathway
Species: Rattus norvegicus
Database: miEAA, miRWalk GO mature

microRNAs (7):
rno-miR-192-5p, rno-miR-200a-3p, rno-miR-200b-3p, rno-miR-200c-3p, rno-miR-215, rno-miR-429, rno-miR-494-3p
